ST-1006
Homo sapiens, DGIdb

Targets (4):
- HRH1 (histamine receptor H1): agonist; GuideToPharmacology
- HRH2 (histamine receptor H2): agonist; GuideToPharmacology
- HRH3 (histamine receptor H3): agonist; GuideToPharmacology
- HRH4 (histamine receptor H4): agonist; GuideToPharmacology
